Organism: Homo sapiens
Source: Gene Ontology annotations
Aspect: molecular function
Evidence codes: EXP inferred from experiment; IBA biological aspect of ancestor; IDA direct assay; IEA electronic annotation; IMP mutant phenotype; ISS sequence or structural similarity; NAS non-traceable author statement; TAS traceable author statement

Genes annotated directly (22):
- AIP (AHR interacting HSP90 co-chaperone): enables, IDA PMID:14557246; IEA
- FKBP10 (FKBP prolyl isomerase 10): enables, IEA; ISS; IBA
- FKBP14 (FKBP prolyl isomerase 14): enables, EXP PMID:24821723; IEA
- FKBP1A (FKBP prolyl isomerase 1A): enables, TAS (part of protein maturation) PMID:11322937; IDA PMID:1696686; IDA PMID:1701173; IDA PMID:2477715; 2 more
- FKBP1B (FKBP prolyl isomerase 1B): enables, EXP PMID:7513996; IDA PMID:7513996; IDA PMID:7592869; IEA; 1 more
- FKBP4 (FKBP prolyl isomerase 4): enables, IDA PMID:11350175; IEA; IBA
- FKBP5 (FKBP prolyl isomerase 5): enables, IDA PMID:11350175; IEA; IBA
- FKBP7 (FKBP prolyl isomerase 7): enables, IEA; ISS
- NKTR (natural killer cell triggering receptor): enables, IDA PMID:20676357; IEA; IBA
- PIN1 (peptidylprolyl cis/trans isomerase, NIMA-interacting 1): enables, TAS PMID:11533658; NAS PMID:16697218; IDA (has input SMAD2; has input SMAD3) PMID:19122240; EXP PMID:20956805; 7 more
- PPIA (peptidylprolyl isomerase A): enables, IDA PMID:14993672; IMP PMID:2001362; IDA PMID:20676357; IMP PMID:21245143; 4 more
- PPIAL4H (peptidylprolyl isomerase A like 4H): enables, IEA; ISS; IBA
- PPIB (peptidylprolyl isomerase B): enables, NAS PMID:2000394; IDA PMID:20676357; IEA; ISS; 1 more
- PPIC (peptidylprolyl isomerase C): enables, IDA PMID:20676357; IEA; IBA
- PPID (peptidylprolyl isomerase D): enables, IDA PMID:11350175; IDA PMID:20676357; IEA; IBA
- PPIE (peptidylprolyl isomerase E): enables, TAS PMID:11313484; EXP PMID:11991638; IDA PMID:18258190; EXP PMID:20541251; 6 more
- PPIF (peptidylprolyl isomerase F): enables, IDA PMID:20676357; IEA; IBA
- PPIG (peptidylprolyl isomerase G): enables, IDA PMID:20676357; IEA; IBA
- PPIH (peptidylprolyl isomerase H): enables, IDA PMID:20676357; IDA PMID:9570313; IEA; IBA
- PPIL1 (peptidylprolyl isomerase like 1): enables, IDA PMID:16595688; EXP PMID:33220177; IEA; IBA
- PPWD1 (peptidylprolyl isomerase domain and WD repeat containing 1): enables, IDA PMID:20676357; IEA; IBA
- PTPA (protein phosphatase 2 phosphatase activator): enables, IEA; ISS; IBA

Genes annotated directly: enables, IEA; IBA (11):
FKBP2 PPIAL4G FKBP1C FKBP11 PPIAL4F PPIAL4D FKBP9 PPIAL4E PPIAL4A PPIL3 PPIAL4C

Genes annotated directly: enables, IEA (7):
AIPL1 FKBP15 FKBP3 FKBP8 FKBP9P1 PIN4 PPIL4

Shown not to apply (5):
- PPIL6 (peptidylprolyl isomerase like 6): enables, IDA PMID:20676357
- FKBP6 (FKBP prolyl isomerase family member 6 (inactive)): enables, ISS
- RANBP2 (RAN binding protein 2): enables, IDA PMID:20676357
- PPIL2 (peptidylprolyl isomerase like 2): enables, IDA PMID:20676357
- CWC27 (CWC27 spliceosome associated cyclophilin): enables, IDA PMID:20676357

GO term: peptidyl-prolyl cis-trans isomerase activity
Catalysis of the reaction: peptidyl-proline (omega=180) = peptidyl-proline (omega=0).
Identifier: GO:0003755
Synonyms: cis-trans proline isomerase activity
Parent terms: is a cis-trans isomerase activity; is a catalytic activity, acting on a protein
